Morganella morganii: curated Gene Ontology annotations
Source: UniProt-GOA
Evidence codes: EXP inferred from experiment; IDA direct assay; ISS sequence or structural similarity

aminoglycoside 6'-N-acetyltransferase activity (molecular function, GO:0047663)
- aacA7 (Aminoglycoside N(6')-acetyltransferase type 1): enables, ISS

periplasmic space (cellular component, GO:0042597)
- aphA (Class B acid phosphatase): located in, EXP PMID:7894706

response to antibiotic (biological process, GO:0046677)
- aacA7: involved in, IDA PMID:17341470
